Organism: Drosophila melanogaster
Source: Gene Ontology annotations
Aspect: molecular function
Evidence codes: IBA biological aspect of ancestor

Genes annotated directly (1):
- Saysd1 (SAYSVFN motif domain containing 1): enables, IBA

GO term: UFM1-modified protein reader activity
A molecular adaptor recognizes and binds a target protein containing a UFM1 modification and brings the target protein into contact with another protein to allow those proteins to function in a coordinated way.
Identifier: GO:0141185
Synonyms: UFM1 modified protein reader activity; UFM1-dependent protein binding
Parent terms: is a ubiquitin-like protein reader activity
